microRNA set: GO0007050 cell cycle arrest
Species: Rattus norvegicus
Database: miEAA, miRWalk GO mature

microRNAs (13):
rno-miR-30b-5p, rno-miR-30a-5p, rno-miR-30e-5p, rno-miR-221-3p, rno-miR-222-3p, rno-miR-29a-3p, rno-miR-9a-5p, rno-miR-18a-5p, rno-miR-23b-3p, rno-miR-30c-5p, rno-miR-30d-5p, rno-miR-208a-3p, rno-let-7a-5p
